GO term: protein ufmylation
Species: Danio rerio
Database: Gene Ontology annotations
Description: Covalent attachment of the ubiquitin-like protein UFM1 to another protein.
Identifier: GO:0071569
Parent terms: is a protein modification by small protein conjugation
Child terms with annotated genes: protein polyufmylation (2)
Aspect: biological process
Evidence codes: IEA electronic annotation; ISS sequence or structural similarity

Genes annotated directly (4):
- ddrgk1 (DDRGK domain containing 1): involved in, ISS
- ufc1 (ubiquitin-fold modifier conjugating enzyme 1): involved in, IEA; ISS
- ufl1 (UFM1-specific ligase 1): involved in, IEA; ISS
- ufm1 (ubiquitin-fold modifier 1): involved in, IEA; ISS
